Organism: Xenopus tropicalis
Source: Alliance of Genome Resources disease annotations
Evidence codes: IEA electronic annotation

Associated genes (1):
- lingo1 (leucine rich repeat and Ig domain containing 1): implicated via orthology, IEA based on LINGO1 (Hsa)

Disease: autosomal recessive intellectual developmental disorder 64
An autosomal recessive intellectual developmental disorder that has material basis in homozygous mutation in the LINGO1 gene on chromosome 15q24.
Identifier: DOID:0081225
Synonyms: INTELLECTUAL DISABILITY, AUTOSOMAL RECESSIVE 64; LINGO1-RELATED CONDITION; Mental Retardation, Autosomal Recessive 64; MRT64
Parent terms: is a autosomal recessive intellectual developmental disorder
